Activated Stellate CL0002410
Homo sapiens, Enrichr library Azimuth Cell Types 2021

Set type: marker genes of a cell type
Resource: https://azimuth.hubmapconsortium.org/

Genes (10):
BGN, COL1A2, COL1A1, SFRP2, COL3A1, COL6A3, TIMP1, CTHRC1, TIMP3, LUM
